L-methionine metabolic process
Rattus norvegicus, Gene Ontology annotations

The chemical reactions and pathways involving L-methionine (2-amino-4-(methylthio)butanoic acid), a sulfur-containing, essential amino acid found in peptide linkage in proteins.

Identifier: GO:0006555
Synonyms: methionine metabolism
Parent terms: is a sulfur amino acid metabolic process; is a proteinogenic amino acid metabolic process
Child terms with annotated genes: L-methionine catabolic process (1); L-methionine cycle (10); L-methionine biosynthetic process (8)
Aspect: biological process
Evidence codes: IEA electronic annotation; ISO sequence orthology

Genes annotated directly (2):
- Gnmt (glycine N-methyltransferase): acts upstream of or within, ISO
- Mthfr (methylenetetrahydrofolate reductase): involved in, IEA

Further genes annotated to more specific terms (16):
Mtr, Nit2, Mtrr, Mtap, Ahcyl1, Apip, Mthfd1, Enoph1, Mthfd1-ps1, Adi1, ENSRNOG00000063861, Mri1, Mat1a, Ahcy, Bhmt, Bhmt2
